# absent gametes

Organism: Mus musculus
Source: Mouse Genome Informatics, Mammalian Phenotype annotations of single-gene genotypes

absence of mature reproductive cells, ovum or spermatozoon, capable of fusing with a cell of similar origin, but opposite sex to give a zygote

Genes whose perturbation gives this phenotype (2):
- Fanci (Fanconi anemia, complementation group I): Fanci<tm1.1Itl>/Fanci<tm1.1Itl> PMID:31219578
- Psmc3ip (proteasome (prosome, macropain) 26S subunit, ATPase 3, interacting protein): Psmc3ip<tm1Rdco>/Psmc3ip<tm1Rdco> PMID:14667414

Further genes annotated to more specific terms (245):
1700028K03Rik, 1700102P08Rik, 4930447C04Rik, Acvr2a, Adad2, Adrm1, Aff4, Agps, Agtpbp1, Ak7, Akap9, Ankrd31, Apaf1, Ar, Atm, Atr, Bax, Bcl2, Bcl2l2, Bend2, Boll, Brca1, Brca2, Brd7, Brdt,
Brme1, Bsg, Btbd18, Ccdc42, Ccnb1ip1, Cdk2, Cdk4, Cep250, Cep63, Cep70, Cib1, Cks2, Clcn2, Cldn11, Clpp, Cnbd2, Cntd1, Cpsf6, crsp, Cul4a, Dhh, Dmc1, Dmrtc2, Dnmt3c, Dnmt3l,
Ehd1, Eif2s3y, Eif4g3, Elavl2, Etv5, Faap100, Fads2, Fancd2, Fancf, Fancm, Far1, Fbxo43, Fbxo47, Fkbp6, Foxp3, Fshr, Gal3st1, Ggnbp2, Gja1, Gmnc, Gnpat, Golga3, Gpat2, gro25, gro26,
Gtf2a1, H3f4, Hcn2, Hmga1, Hmga2, Hormad1, Hormad2, Hoxa10, Hoxa11, Hsf2bp, Hsf5, Hsp90aa1, Hspbp1, hubb, Ift56, Ikbkg, Insl6, Ip6k1, Iqcg, Jam3, Kcnj6, Kctd19, Kiss1, Kiss1r, Kit,
Kitl, Kl, Lhb, Lhx3, Lhx8, Lipe, Lmna, Lmtk2, Lvs, Mad2l2, Majin, Map2, Mcm8, Mcmdc2, Mei1, Mei4, Meig1, Meiob, Meioc, Meiosin, Mgat2, Mlh1, Mlh3, Morc1, Morc2b,
Mov10l1, Msh4, Msh5, mt-Tk, Mybl1, Nanos2, Nanos3, Nbn, Nhlh2, Nkapl, Nme5, Nobox, Nup210l, Nupr1, Nutm1, Odad3, olt, P2rx1, Pafah1b1, Pank2, Patz1, Pik3cb, Pin1, Piwil1, Piwil2,
Pld6, Poc1a, Polg, Ppp2r1b, Pramel13, Prdm1, Prdm9, Prokr2, Psma8, Rad21l, Ranbp1, Ranbp9, Rbm46, Rbm5, Rbmxl2, Rec8, repro14, repro30, repro36, repro46, Rfx2, Rhbdf2, Rnf17, Rnf212, Rnf8,
Rpl10l, Rxfp1, Rxfp2, Safb, Sbf1, Scaper, Scmh1, Scml2, Setx, Shoc1, Siah1a, Six5, Slc12a2, Slc19a2, Slc4a2, Slx4, Smc1b, Sohlh1, Sox30, Spast, Spata22, Spmap2, Spmip7, Spo11, Spocd1,
Stag3, Stra8, Stx2, Sun1, swm6, Swsap1, Syce1, Syce3, Sycp1, Sycp2, Sycp3, Tabl, Tafazzin, Tasp1, Tbpl1, Tcfl5, Tdrd1, Tdrd12, Tdrd6, Tdrd9, Tdrkh, Terb1, Terb2, Tesmin, Tex19.1,
Tmem203, Top6bl, Topaz1, Tpst2, Trim37, Tsc22d3, Tsga8, Ube2w, Utp14b, Vrk1, Wdr62, Wfdc15a, Wt1, Ybx2, Ythdc2, Zbtb16, Zc3hc1, Zcwpw1, Zfp541, Zfp628

Identifier: MP:0001117
Synonyms: absence of gametes
Parent terms: is a abnormal gametes
Child terms with annotated genes: absent oocytes (35); azoospermia (235)
